GO term: dsDNA-RNA triple helix-forming chromatin adaptor activity
Species: Homo sapiens
Database: Gene Ontology annotations
Description: A chromatin-protein adaptor activity that bridges dsDNA and chromatin proteins to bring regions of a chromosome in proximity. The DNA:DNA:RNA triple-helical structure is formed non-Watson-Crick base-pairing.
Identifier: GO:0141180
Parent terms: is a chromatin-protein adaptor activity; is a sequence-specific double-stranded DNA binding
Aspect: molecular function
Evidence codes: IDA direct assay

Genes annotated directly (3):
- HOTAIR (HOX transcript antisense RNA): enables, IDA (has input PCDH7; part of negative regulation of transcription by RNA polymerase II; has input HOXB2; part of negative regulation of transcription by RNA polymerase II) PMID:27634931
- MEG3 (maternally expressed 3): enables, IDA (has input TGFB2) PMID:38456652
- PARTICL (promoter of MAT2A antisense radiation-induced circulating long non-coding RNA): enables, IDA (part of regulatory ncRNA-mediated heterochromatin formation; occurs in nucleus) PMID:25900080; IDA (part of regulatory ncRNA-mediated heterochromatin formation; part of cellular response to ionizing radiation; occurs in nucleus; has input MAT2A; has input ComplexPortal:CPX-2316) PMID:25900080
